Organism: Danio rerio
Source: ZFIN single-gene phenotypes, by affected structure or process
Aspect: biological process

Genes whose perturbation gives this phenotype (27):
- vangl2 (VANGL planar cell polarity protein 2): (decreased process quality) vangl2<m209/m209> ZDB-PUB-100726-9; (decreased process quality) vangl2<m209/m209> ZDB-PUB-231011-53
- furina (furin, paired basic amino acid cleaving enzyme a): (disrupted) furina<hu119/hu119> ZDB-PUB-100730-1
- tbxta (T-box transcription factor Ta): (process quality) twu34Tg + MO1-tbxta ZDB-PUB-130208-3
- spaw (southpaw): (disrupted) spaw<t30973> (TU) ZDB-PUB-100730-1; (process quality) twu34Tg + MO3-spaw ZDB-PUB-130208-3
- cdc14aa (cell division cycle 14Aa): (disrupted) AB + MO1-cdc14aa ZDB-PUB-121012-4; (disrupted) AB + MO2-cdc14aa ZDB-PUB-121012-4
- unm_hu202: (disrupted) unm_hu202<hu202> ZDB-PUB-100730-1
- hspb7 (heat shock protein family B (small) member 7): (process quality) WT + MO3-hspb7 ZDB-PUB-131119-28
- unm_hu304: (disrupted) unm_hu304<hu304> ZDB-PUB-100730-1
- cfl1 (cofilin 1): (decreased occurrence) AB + MO2-cfl1 ZDB-PUB-151226-2
- wnt3a (wingless-type MMTV integration site family, member 3A): (disrupted) TL + MO1-wnt3a ZDB-PUB-090106-17
- wnt8a (wingless-type MMTV integration site family, member 8a): (disrupted) TL + MO1-wnt8a ZDB-PUB-090106-17
- septin15 (septin 15): (decreased process quality) WT + MO1-septin15 ZDB-PUB-140410-21
- cdc14b (cell division cycle 14B): (disrupted) AB + MO1-cdc14b ZDB-PUB-121012-4; (disrupted) WT + MO1-cdc14b ZDB-PUB-110103-5; (disrupted) cdc14b<vu426Tg/vu426Tg>; twu34Tg + MO1-cdc14b ZDB-PUB-110103-5; 1 more
- bmpr1aa (bone morphogenetic protein receptor type 1Aa): (disrupted) bmpr1aa<hu4087/hu4087> ZDB-PUB-100730-1
- ccdc40 (coiled-coil domain 40 molecular ruler complex subunit): (disrupted) WT + MO1-ccdc40 ZDB-PUB-101209-24
- kctd10 (potassium channel tetramerization domain containing 10): (decreased occurrence) WT + MO2-kctd10 ZDB-PUB-140513-196
- dmrt2a (doublesex and mab-3 related transcription factor 2a): (disrupted) WT + MO1-dmrt2a + MO3-dmrt2a ZDB-PUB-120822-15; (disrupted) WT + MO3-dmrt2a ZDB-PUB-120822-15; (disrupted) WT + MO1-dmrt2a ZDB-PUB-120822-15
- hspb12 (heat shock protein, alpha-crystallin-related, b12): (process quality) WT + MO3-hspb12 ZDB-PUB-131119-28
- ambra1b (autophagy and beclin 1 regulator 1b): (disrupted) WT + MO1-ambra1b ZDB-PUB-200423-6
- apc (APC regulator of WNT signaling pathway): (disrupted) apc<hu745/hu745> ZDB-PUB-090106-17
- anks3 (ankyrin repeat and sterile alpha motif domain containing 3): (decreased process quality) WT + MO2-anks3 ZDB-PUB-150212-1
- ambra1a (autophagy and beclin 1 regulator 1a): (disrupted) WT + MO1-ambra1a ZDB-PUB-200423-6; (disrupted) ambra1a<ia35> + MO1-ambra1a ZDB-PUB-200423-6
- celf1 (cugbp, Elav-like family member 1): (disrupted) WT + MO1-celf1 + MO2-celf1 ZDB-PUB-120822-15
- gata4 (GATA binding protein 4): (disrupted) TL + MO1-gata4 ZDB-PUB-090106-17
- foxh1 (forkhead box H1): (process quality) foxh1<pr1/pr1>; twu34Tg ZDB-PUB-130208-3
- nudc (nudC nuclear distribution protein): (decreased occurrence) AB + MO1-nudc ZDB-PUB-151226-2
- ccdc32 (coiled-coil domain containing 32): (disrupted) WT + CRISPR2-ccdc32 ZDB-PUB-200422-157; (disrupted) WT + CRISPR1-ccdc32 ZDB-PUB-200422-157

Phenotype: embryonic heart tube left/right pattern formation
The pattern specification process that results in the subdivision of the left/right axis of the embryonic heart tube in space to define an area or volume in which specific patterns of cell differentiation will take place.
Identifier: GO:0060971
Parent terms: is a left/right pattern formation; part of embryonic heart tube development
